# nonsyndromic congenital nail disorder 1

Organism: Caenorhabditis elegans
Source: Alliance of Genome Resources disease annotations
Evidence codes: IEA electronic annotation

A nonsyndromic congenital nail disorder that is characterized by excessive longitudinal striations and numerous superficial pits on the nails, which have a distinctive rough, sand paper-like appearance.

Associated genes (1):
- mom-5 (Protein mom-5): implicated via orthology, IEA based on FZD6 (Hsa)

Identifier: DOID:0080079
Synonyms: claw-shaped nails; ISOLATED NAIL ANOMALY; isolated onychodystrophy totalis; NDNC10; nonsyndromic congenital nail disorder 10; twenty-nail dystrophy
Parent terms: is a autosomal dominant disease; is a nonsyndromic congenital nail disorder
